Gene set: negative regulation of vulval development (GO:0040027)
Species: Caenorhabditis elegans
Database: WormEnrichr library GO Biological Process 2018
Set type: genes annotated to a Gene Ontology biological process

Genes (32):
- dpl-1 (Transcription factor dpl-1)
- mgrn-1 (RING-type E3 ubiquitin transferase)
- lin-15B (Protein lin-15B)
- hpl-1 (Chromobox protein homolog hpl-1)
- sra-13 (Serpentine receptor class alpha-13)
- let-418 (Protein let-418)
- hpl-2 (Chromobox protein homolog hpl-2)
- sli-1 (E3 ubiquitin-protein ligase CBL)
- trr-1 (Transcription-associated protein 1)
- sft-4 (Surfeit locus protein 4 homolog)
- hda-1 (Histone deacetylase 1)
- gon-14 (HAT C-terminal dimerization domain-containing protein)
- dpy-22 (Mediator of RNA polymerase II transcription subunit 12)
- pry-1 (Axin-like protein pry-1)
- lin-38 (C2H2-type domain-containing protein)
- tam-1 (RING-type domain-containing protein)
- apr-1 (Adenomatous polyposis coli protein;Adenomatous polyposis coli protein-related protein 1)
- met-1 (Histone-lysine N-methyltransferase)
- efl-1 (E2F/DP family winged-helix DNA-binding domain-containing protein)
- gei-4 (BZIP domain-containing protein)
- ark-1 (Ack-related non-receptor tyrosine kinase)
- efl-2 (Transcription factor efl-2)
- lin-35 (Retinoblastoma-like protein homolog lin-35)
- lin-13 (Zinc finger protein lin-13)
- spat-3 (E3 ubiquitin-protein ligase RING2 homolog spat-3)
- lin-9 (Protein lin-9)
- swsn-1 (SANT domain-containing protein;SWI/SNF complex subunit SMARCC2;SWIRM-assoc_1 domain-containing protein)
- met-2 (Histone-lysine N-methyltransferase met-2)
- chd-3 (Chromodomain-helicase-DNA-binding protein 3 homolog)
- lin-8 (Protein lin-8)
- lin-15A (Protein lin-15A)
- mig-32 (Polycomb group RING finger protein 3 homolog mig-32)
